Set: 15345586-Table1
Species: Homo sapiens
Database: Harmonizome dataset GeneSigDB Published Gene Signatures
Study: PMID:15345586
Link: http://genesigdb.org/genesigdb/signaturedetail.jsp?signatureId=15345586-Table1
Set type: PubMedID
Association: gene-PubMedID associations by PubMedID of publication reporting gene signature
Measurement: association by data aggregation

Genes (31):
CXCL6, CCL5, CCL1, CCL7, CCL13, CCL11, CCL27, CCL26, CXCL5, CCL28, CCL15, CCL22, CCL17, CCL20, CCL2, XCL1, CCL25, CX3CL1, CCL18, CCL3, CCL19, CCL8, CXCL1, CXCL12, CCL4,
CXCL11, CXCL13, CXCL9, CCL24, CCL23, CCL16
